microRNA set: GO0006101 citrate metabolic process
Species: Homo sapiens
Database: miEAA, miRWalk GO mature

microRNAs (25):
hsa-let-7a-3p, hsa-let-7a-5p, hsa-let-7b-5p, hsa-miR-10a-3p, hsa-miR-10b-5p, hsa-miR-122-5p, hsa-miR-1229-3p, hsa-miR-124-3p, hsa-miR-125b-5p, hsa-miR-149-5p, hsa-miR-183-5p, hsa-miR-18a-3p, hsa-miR-193b-3p, hsa-miR-222-3p, hsa-miR-23b-3p, hsa-miR-28-5p, hsa-miR-320b, hsa-miR-324-3p, hsa-miR-324-5p, hsa-miR-361-5p, hsa-miR-484, hsa-miR-769-3p, hsa-miR-877-3p, hsa-miR-92a-3p, hsa-miR-93-3p
